# centronuclear myopathy 6 with fiber-type disproportion

Organism: Homo sapiens
Source: Rat Genome Database disease ontology annotations
Evidence codes: IAGP association of genotype and phenotype

An autosomal recessive centronuclear myopathy that is characterized by onset in infancy or early childhood of slowly progressive centronuclear myopathy that has material basis in homozygous or compound heterozygous mutation in the ZAK gene on 2q31.1.

Genes annotated directly (1):
- MAP3K20 (mitogen-activated protein kinase kinase kinase 20): IAGP from ClinVar; IAGP from OMIM; IAGP from ClinVar PMID:25741868; 1 more

Identifier: DOID:0111221
Synonyms: CNM6
Parent terms: is a autosomal recessive centronuclear myopathy
